# tRNA aminoacylation for mitochondrial protein translation

Organism: Homo sapiens
Source: Gene Ontology annotations
Aspect: biological process
Evidence codes: IDA direct assay

The synthesis of aminoacyl tRNA by the formation of an ester bond between the 3'-hydroxyl group of the most 3' adenosine of the tRNA, to be used in ribosome-mediated polypeptide synthesis in a mitochondrion.

Genes annotated directly (1):
- EARS2 (glutamyl-tRNA synthetase 2, mitochondrial): involved in, IDA PMID:19805282

Further genes annotated to more specific terms (7):
- WARS2 (tryptophanyl tRNA synthetase 2, mitochondrial)
- GARS1 (glycyl-tRNA synthetase 1)
- AARS2 (alanyl-tRNA synthetase 2, mitochondrial)
- TARS2 (threonyl-tRNA synthetase 2, mitochondrial)
- SARS2 (seryl-tRNA synthetase 2, mitochondrial)
- YARS2 (tyrosyl-tRNA synthetase 2)
- DARS2 (aspartyl-tRNA synthetase 2, mitochondrial)

Identifier: GO:0070127
Parent terms: is a mitochondrial RNA metabolic process; is a tRNA aminoacylation for protein translation; part of mitochondrial translation
Child terms with annotated genes: mitochondrial alanyl-tRNA aminoacylation (1); mitochondrial asparaginyl-tRNA aminoacylation (1); mitochondrial glycyl-tRNA aminoacylation (1); mitochondrial seryl-tRNA aminoacylation (1); mitochondrial threonyl-tRNA aminoacylation (1); mitochondrial tryptophanyl-tRNA aminoacylation (1); mitochondrial tyrosyl-tRNA aminoacylation (1)
